# RP5-1148A21.3

Organism: Homo sapiens
Source: miEAA, NPInter mature

microRNAs (1):
hsa-miR-217-5p
